Disease: persistent fetal circulation syndrome
Species: Mus musculus
Database: Alliance of Genome Resources disease annotations
Description: A syndrome of persistent PULMONARY HYPERTENSION in the newborn infant (INFANT, NEWBORN) without demonstrable HEART DISEASES. This neonatal condition can be caused by severe pulmonary vasoconstriction (reactive type), hypertrophy of pulmonary arterial muscle (hypertrophic type), or abnormally developed pulmonary arterioles (hypoplastic type). The newborn patient exhibits CYANOSIS and ACIDOSIS due to the persistence of fetal circulatory pattern of right-to-left shunting of blood through a patent ductus arteriosus (DUCTUS ARTERIOSUS, PATENT) and at times a patent foramen ovale (FORAMEN OVALE, PATENT).
Identifier: DOID:13042
Synonyms: ACD MPV; ACDMPV; alveolar capillary dysplasia; alveolar capillary dysplasia with misalignment of pulmonary veins; Alveolar Capillary Dysplasia With Misalignment Of Pulmonary Veins And Other Congenital Anomalies; ALVEOLAR CAPILLARY DYSPLASIA WITH PULMONARY VENOUS MISALIGNMENT
Parent terms: is a syndrome; is a pulmonary hypertension; is a Infant, Newborn, Diseases
Evidence codes: IEA electronic annotation; TAS traceable author statement

Associated genes (5):
- Cps1 (carbamoyl-phosphate synthetase 1): implicated via orthology, IEA based on CPS1 (Hsa)
- Foxf1 (forkhead box F1): implicated, TAS (Foxf1<em1Vvk>) PMID:31199666 | implicated via orthology, IEA based on FOXF1 (Hsa)
- Itgam (integrin alpha M): implicated via orthology, IEA based on ITGAM (Hsa)
- Nos3 (nitric oxide synthase 3, endothelial cell): implicated, TAS (Nos3<tm1Unc>) PMID:15016731
- Pten (phosphatase and tensin homolog): implicated, TAS (Pten<tm1Hwu>) PMID:23023706
